Organism: Dictyostelium discoideum
Source: Gene Ontology annotations
Aspect: molecular function
Evidence codes: IEA electronic annotation

Genes annotated directly (1):
- DDB_G0278045 (poly polymerase, catalytic region domain-containing protein): enables, IEA

GO term: NAD+-protein-glutamate ADP-ribosyltransferase activity
Catalysis of the reaction: L-glutamyl-[protein] + NAD+ = 5-O-(ADP-D-ribosyl)-L-glutamyl-[protein] + nicotinamide.
Identifier: GO:0140807
Parent terms: is a NAD+-protein mono-ADP-ribosyltransferase activity
